regulation of necroptotic process
Danio rerio, Gene Ontology annotations

Any process that modulates the rate, frequency or extent of a necroptotic process, a necrotic cell death process that results from the activation of endogenous cellular processes, such as signaling involving death domain receptors or Toll-like receptors.

Identifier: GO:0060544
Parent terms: is a regulation of programmed necrotic cell death
Regulates: regulates necroptotic process
Child terms with annotated genes: negative regulation of necroptotic process (1)
Aspect: biological process
Evidence codes: IBA biological aspect of ancestor; ISS sequence or structural similarity

Genes annotated directly (1):
- spata2 (spermatogenesis associated 2): involved in, ISS; IBA

Further genes annotated to more specific terms (1):
adprs
